GO term: positive regulation of phosphatidylinositol 3-kinase/protein kinase B signal transduction
Species: Xenopus laevis
Database: Gene Ontology annotations
Description: Any process that activates or increases the frequency, rate or extent of phosphatidylinositol 3-kinase/protein kinase B signal transduction.
Identifier: GO:0051897
Synonyms: positive regulation of phosphatidylinositol 3-kinase signaling/protein kinase B signal transduction; positive regulation of PI3K-PKB/Akt pathway; positive regulation of PI3K/Akt signal transduction; positive regulation of PI3K/PKB signal transduction
Parent terms: is a regulation of phosphatidylinositol 3-kinase/protein kinase B signal transduction; is a positive regulation of intracellular signal transduction
Regulates: positively regulates phosphatidylinositol 3-kinase/protein kinase B signal transduction
Aspect: biological process
Evidence codes: IEA electronic annotation; ISS sequence or structural similarity

Genes annotated directly (4):
- extl3.L (exostosin like glycosyltransferase 3 L homeolog): acts upstream of or within, IEA
- extl3.S (exostosin like glycosyltransferase 3 S homeolog): acts upstream of or within, IEA
- hcst.S (hematopoietic cell signal transducer S homeolog): acts upstream of or within, IEA
- pik3r5.S (phosphoinositide-3-kinase regulatory subunit 5 S homeolog): acts upstream of or within, ISS
